# Personality Traits

Organism: Homo sapiens
Source: Enrichr library DisGeNET
Set type: genes associated with a disease
Resource: https://www.disgenet.org

Genes (21):
CLNK, FAM219B, FBLN1, FHIT, GRM7, IGDCC3, INTS7, KATNAL2, KIAA1755, LINC00620, MPI, PAPLN, PIAS2, PLCE1, RAVER1, RXRG, SCAMP2, SGPP2, SKOR2, SPTLC3, ULK3
